Organism: Danio rerio
Source: Gene Ontology annotations
Aspect: molecular function
Evidence codes: IBA biological aspect of ancestor; IEA electronic annotation

Genes annotated directly (1):
- pfkfb4a: enables, IEA

Genes annotated directly: enables, IEA; IBA (4):
- pfkfb1
- pfkfb2b
- pfkfb4b
- si:dkey-96f10.1 (si:dkey-96f10.1)

GO term: 6-phosphofructo-2-kinase activity
Catalysis of the reaction: beta-D-fructose 6-phosphate + ATP = beta-D-fructose 2,6-bisphosphate + ADP + 2 H+.
Identifier: GO:0003873
Parent terms: is a phosphofructokinase activity
